GO term: positive regulation of cellular response to oxidative stress
Species: Candida tropicalis MYA-3404
Database: Gene Ontology annotations
Description: Any process that activates or increases the frequency, rate or extent of cellular response to oxidative stress.
Identifier: GO:1900409
Synonyms: up regulation of cellular response to oxidative stress; up-regulation of cellular response to oxidative stress; upregulation of cellular response to oxidative stress
Parent terms: is a positive regulation of cellular process; is a regulation of cellular response to oxidative stress; is a positive regulation of response to oxidative stress
Regulates: positively regulates cellular response to oxidative stress
Aspect: biological process
Evidence codes: IEA electronic annotation

Genes annotated directly (1):
- ECM7 (Ecm7p): acts upstream of or within, IEA
